# ZNF529 (zinc finger protein 529)

Organism: Homo sapiens
Source: ChEA3 tissue library, pancreas
Content: genes co-expressed with the factor in samples of this tissue

Co-expressed genes (300):
ZNF791, AGO3, ZNF382, SEPTIN7P2, ZNF891, ZNF383, ZNF875, RPP14, ZNF829, ZNF264, ZNF439, ZNF793, ZNF527, ORC4, ZNF8, ZNF419, FAM227A, C2orf92, PDE6A, CNKSR3, ZNF774, N4BP2L2, SPATA6L, ZNF814, LRRC37B,
INPP5B, ZNF557, ZNF665, ZNF19, SHPRH, HERC2P5, ZNF347, XPNPEP3, TIGD1, GPALPP1, ZBTB37, FCAR, ZNF713, ZNF585B, ZNF37A, DCDC1, HERC2P8, ZNF345, FAM241A, CCDC30, BLOC1S6, CARF, ODF2L, ZNF426, ZNF280D,
DAPK2, OPHN1, LRIG2, ZNF506, REL, ZNF555, EFCAB6, KPNA5, GFOD2, RP11-1023L17.1, SCAI, LRRC57, MORC4, CRYBB2P1, PCDHGA8, ATP6V0A2, ZNF101, SFT2D2, ZNF554, ZNF549, TMEM45A, HINFP, ASB3, PCDHA9, ABCC9,
USP8, USP49, STRC, ZNF26, ZNF765, ZNF154, UPB1, DMAC2L, SCAND2P, MDM4, CFAP97D1, GSG1, ZNF556, RP11-153M7.3, ZNF225, SGK3, POU5F2, RPS6KL1, RPAP2, NPHP1, MYCBPAP, CATSPER2, ASPA, DZANK1, TMEM116,
AC073333.1, ATP9B, SMG1P1, MRPS17P1, GNRHR2, ZNF37BP, FBXL2, PCDHGA6, OPRM1, RP11-111M22.2, ZNF283, SULT1B1, XKR9, NOPCHAP1, CTD-2554C21.2, EFHC1, FRK, ZNF431, GTF2IRD2, RNF115, TYW5, LRP2BP, WDR73, ZNF224, XKR4,
SLC30A4, ZNF483, AP4S1, ZNF605, ZNF442, CSPG4P12, ZNF7, CCDC122, RIMS2, DRC3, KCTD19, DDHD1, MPV17L, KIAA1328, NANOG, CATSPERG, TSPAN10, FAM221A, PPP5D1P, GPATCH2L, CYSLTR1, ZNF490, GABPB2, CDKL5, WDPCP,
LHFPL5, ZNF611, KIF6, SLC60A2, TRIM52, ZFP14, ZBTB8B, TIMM23B, IGHVII-30-43, C4orf36, TBC1D8B, ZMYM5, HYKK, SSBP2, DNHD1, CYP4F8, DNAAF1, ZNF250, C5AR2, CA5A, PUS7L, ZNF451, ZBTB8A, ZC3H8, ZNF788P,
CA5B, OR7D2, GOLGA2P5, NPAP1, UGGT2, SLC25A16, RP11-504P24.3, TMEM266, PARP15, ASTN2, EFCAB5, IFT38, FSIP2, TMEM192, RP11-307A17.2, CEACAM22P, HELB, ZNF844, LINC02210, MRNIP, AMD1P4, HERC2P9, COX18, GYG2P1, ZNF445,
DRC8, IRAK1BP1, ADGRD2, ZNF585A, LRCH3, RP11-551L14.4, SAG, SLC4A5, TSEN2, ESR2, AF111168.1, SLC1A6, RP11-226E21.4, FAM47E, NIBAN3, UBAP1L, TMEM212, SIAH1, FTO, TRPM6, TMEM182, WHAMMP3, AC017081.1, AC017081.3, OLA1P3,
PINLYP, TCF23, NAIP, AC073065.3, ZNF675, CFAP69, IL12RB1, LDHAL6CP, NMNAT1, MIPOL1, SERPINA10, GK5, TRIM73, IDO2, CCL16, HYDIN2, ZNF519, FAM153B, PLEKHD1, DNAL1, ALOX12P2, YAF2, AC004076.7, RP11-124L9.2, ZNF667,
RP11-44D5.1, FBXO24, MAPKAPK5, NUBPL, MYLK3, C12orf76, CTC-281F24.3, ICA1L, ATCAY, FBXW12, CFAP74, ZNF766, SRARP, STARD9, ZNF621, DET1, LCLAT1, PLA2G4C, SLC26A8, GPR155, MTO1, BAZ2B, EPB41L4A, MCF2L2, ZNF292,
GRM6, HTN1, RP11-286N22.8, RPS6KA5, ZC3H14, LASP1NB, DRAXIN, HTR3B, ZNF660, ARSG, FAM228B, BCAS4, REV3L, AKAP6, SFXN5, ZNF674, CFLAR, CARINH, USHBP1, KANSL1L, CLN5, ATP5MGL, EPC1, LPIN1, GTF2IP7
